Organism: Homo sapiens
Source: Alliance of Genome Resources disease annotations
Evidence codes: IEA electronic annotation

Associated genes (1):
- BMP4 (bone morphogenetic protein 4): implicated via orthology, IEA based on Bmp4 (Mmu)

Disease: cleft palate-lateral synechia syndrome
A physical disorder that is characterized by fusion of maxilla and mandible.
Identifier: DOID:0080313
Synonyms: CPLS Syndrome; syngnathia
Parent terms: is a physical disorder; is a syndrome; is a Jaw Abnormalities; is a Mouth Abnormalities
